Organism: Mus musculus
Source: Gene Ontology annotations
Aspect: biological process
Evidence codes: EXP inferred from experiment; IDA direct assay; IMP mutant phenotype; NAS non-traceable author statement

Genes annotated directly (47):
- Rpl10 (ribosomal protein L10): involved in, NAS PMID:16452087
- Rpl10a (ribosomal protein L10A): involved in, NAS PMID:16452087
- Rpl12 (ribosomal protein L12): involved in, NAS PMID:25211037
- Rpl13 (ribosomal protein L13): involved in, NAS PMID:25211037
- Rpl13a (ribosomal protein L13A): involved in, NAS PMID:25211037
- Rpl14 (ribosomal protein L14): involved in, NAS PMID:25211037
- Rpl15 (ribosomal protein L15): involved in, NAS PMID:25211037
- Rpl17 (ribosomal protein L17): involved in, NAS PMID:25211037
- Rpl22 (ribosomal protein L22): involved in, IDA (occurs in glutamatergic synapse; occurs in retina) PMID:27321671; IMP (occurs in glutamatergic synapse; occurs in retina) PMID:27321671
- Rpl23 (ribosomal protein L23): involved in, NAS PMID:25211037
- Rpl23a (ribosomal protein L23A): involved in, NAS PMID:25211037
- Rpl24 (ribosomal protein L24): involved in, NAS PMID:16452087
- Rpl26 (ribosomal protein L26): involved in, NAS PMID:25211037
- Rpl27 (ribosomal protein L27): involved in, NAS PMID:25211037
- Rpl27a (ribosomal protein L27A): involved in, NAS PMID:25211037
- Rpl28 (ribosomal protein L28): involved in, NAS PMID:25211037
- Rpl29 (ribosomal protein L29): involved in, NAS PMID:16452087
- Rpl32 (ribosomal protein L32): involved in, NAS PMID:25211037
- Rpl34 (ribosomal protein L34): involved in, NAS PMID:25211037
- Rpl35 (ribosomal protein L35): involved in, NAS PMID:25211037
- Rpl35a (ribosomal protein L35A): involved in, NAS PMID:25211037
- Rpl36 (ribosomal protein L36): involved in, NAS PMID:16452087
- Rpl36a (ribosomal protein L36A): involved in, NAS PMID:25211037
- Rpl37 (ribosomal protein L37): involved in, NAS PMID:16452087
- Rpl37a (ribosomal protein L37a): involved in, NAS PMID:25211037
- Rpl38 (ribosomal protein L38): involved in, NAS PMID:16452087
- Rpl4 (ribosomal protein L4): involved in, NAS PMID:16452087
- Rpl5 (ribosomal protein L5): involved in, NAS PMID:16635246
- Rpl6 (ribosomal protein L6): involved in, NAS PMID:16635246
- Rpl7 (ribosomal protein L7): involved in, NAS PMID:16452087
- Rpl7a (ribosomal protein L7A): involved in, NAS PMID:16452087
- Rpl8 (ribosomal protein L8): involved in, NAS PMID:16452087
- Rpl9 (ribosomal protein L9): involved in, NAS PMID:16452087
- Rplp2 (ribosomal protein lateral stalk subunit P2): involved in, NAS PMID:16452087
- Rps10 (ribosomal protein S10): involved in, NAS PMID:25211037
- Rps11 (ribosomal protein S11): involved in, NAS PMID:25211037
- Rps12 (ribosomal protein S12): involved in, NAS PMID:25211037
- Rps14 (ribosomal protein S14): involved in, NAS PMID:25211037
- Rps15a (ribosomal protein S15A): involved in, NAS PMID:25211037
- Rps16 (ribosomal protein S16): involved in, NAS PMID:25211037
- Rps24 (ribosomal protein S24): involved in, NAS PMID:25211037
- Rps26 (ribosomal protein S26): involved in, NAS PMID:25211037
- Rps27 (ribosomal protein S27): involved in, EXP (occurs in cerebral cortex) PMID:23071613; IDA (occurs in cerebral cortex) PMID:23071613; NAS (occurs in cerebral cortex) PMID:23071613
- Rps27a (ribosomal protein S27A): involved in, NAS PMID:25211037
- Rps28 (ribosomal protein S28): involved in, NAS PMID:25211037
- Rps5 (ribosomal protein S5): involved in, NAS PMID:25211037
- Uba52 (ubiquitin A-52 residue ribosomal protein fusion product 1): involved in, NAS PMID:16452087

GO term: translation at presynapse
Translation that occurs at the presynapse.
Identifier: GO:0140236
Parent terms: is a translation at synapse
